microRNA set: mitotic G1/S transition checkpoint
Species: Homo sapiens
Database: miEAA, miRPathDB GO Biological process mature

microRNAs (56):
hsa-let-7a-3p, hsa-let-7b-5p, hsa-miR-106a-5p, hsa-miR-106b-5p, hsa-miR-125a-5p, hsa-miR-125b-5p, hsa-miR-130b-3p, hsa-miR-148a-3p, hsa-miR-152-3p, hsa-miR-17-5p, hsa-miR-182-5p, hsa-miR-185-5p, hsa-miR-19a-3p, hsa-miR-19b-3p, hsa-miR-200c-3p, hsa-miR-202-3p, hsa-miR-203a-5p, hsa-miR-20a-5p, hsa-miR-20b-5p, hsa-miR-212-3p, hsa-miR-223-3p, hsa-miR-25-3p, hsa-miR-27a-3p, hsa-miR-29a-3p, hsa-miR-30a-5p,
hsa-miR-328-5p, hsa-miR-34a-5p, hsa-miR-34c-5p, hsa-miR-363-3p, hsa-miR-3659, hsa-miR-367-3p, hsa-miR-376c-3p, hsa-miR-410-3p, hsa-miR-4428, hsa-miR-4447, hsa-miR-4472, hsa-miR-449a, hsa-miR-5003-5p, hsa-miR-519d-3p, hsa-miR-572, hsa-miR-574-3p, hsa-miR-663a, hsa-miR-6740-5p, hsa-miR-6755-5p, hsa-miR-6805-5p, hsa-miR-6885-5p, hsa-miR-6887-5p, hsa-miR-708-5p, hsa-miR-9-5p, hsa-miR-92a-3p,
hsa-miR-92b-3p, hsa-miR-93-5p, hsa-miR-935, hsa-miR-95-3p, hsa-miR-96-5p, hsa-miR-98-5p
